GO term: meiotic attachment of telomeric heterochromatin to spindle pole body
Species: Schizosaccharomyces pombe
Database: Gene Ontology annotations
Description: The meiotic cell cycle process in which physical connections are formed between telomeric heterochromatin and the spindle pole body, facilitating bouquet formation.
Identifier: GO:0032121
Parent terms: is a microtubule-based process; is a meiotic cell cycle process; part of meiotic telomere clustering
Aspect: biological process
Evidence codes: IMP mutant phenotype; IPI physical interaction

Genes annotated directly (5):
- bqt1 (bouquet formation protein Bqt1): involved in, IMP PMID:16615890
- bqt2 (bouquet formation protein Bqt2): involved in, IMP PMID:16303567; IMP PMID:16615890
- rap1 (telomere-binding protein Rap1): involved in, IMP PMID:11676924; IPI with sad1 PMID:16615890
- sad1 (protein Sad1): involved in, IPI with rap1 PMID:16615890
- taz1 (telomere length regulator): involved in, IMP PMID:17632059; IMP PMID:9572143
